phospholipid:diacylglycerol acyltransferase activity
Aspergillus nidulans FGSC A4, Gene Ontology annotations

Catalysis of the reaction: a glycerophospholipid + a 1,2-diacyl-sn-glycerol = a monoacylglycerophospholipid + a triacyl-sn-glycerol.

Identifier: GO:0046027
Parent terms: is a acyltransferase activity, transferring groups other than amino-acyl groups
Aspect: molecular function
Evidence codes: IBA biological aspect of ancestor; IEA electronic annotation

Genes annotated directly (1):
- ANIA_04992 (phospholipid:diacylglycerol acyltransferase): enables, IBA; IEA
